Organism: Arabidopsis thaliana
Source: Gene Ontology annotations
Aspect: biological process
Evidence codes: IEA electronic annotation

Genes annotated directly: involved in, IEA (5):
- AT1G53210 (sodium/calcium exchanger family protein / calcium-binding EF hand family protein)
- CAX11 (cation exchanger 11)
- CAX9 (cation exchanger 9)
- GLR1.1 (glutamate receptor 1.1)
- HKT1 (high-affinity K+ transporter 1)

Further genes annotated to more specific terms (8):
NHX6, NHX3, NHX8, NHX5, NHX4, NHX2, SOS1, NHX1

GO term: sodium ion transmembrane transport
A process in which a sodium ion is transported from one side of a membrane to the other by means of some agent such as a transporter or pore.
Identifier: GO:0035725
Synonyms: sodium ion membrane transport
Parent terms: is a sodium ion transport; is a monoatomic cation transmembrane transport
Child terms with annotated genes: sodium ion import across plasma membrane (8)
